DNA recombination and repair protein RecA-like, ATP-binding domain
Homo sapiens, Harmonizome dataset InterPro Predicted Protein Domain Annotations

Link: https://www.ebi.ac.uk/interpro/entry/IPR020588
Set type: protein domain
Association: protein-protein domain associations by sequence similarity to domain signatures
Measurement: association by computational motif search

Genes (7):
RAD51C, XRCC2, RAD51, RAD51D, XRCC3, DMC1, RAD51B
